# congenital sucrase-isomaltase deficiency

Organism: Homo sapiens
Source: Rat Genome Database disease ontology annotations
Evidence codes: EXP inferred from experiment; IAGP association of genotype and phenotype

A carbohydrate metabolic disorder characterized by malabsorption of oligosaccharides and disaccharides that has material basis in homozygous or compound heterozygous mutation in SI on chromosome 3q26.1.

Genes annotated directly (1):
- SI (sucrase-isomaltase): EXP from CTD; IAGP from ClinVar; IAGP from OMIM; 8 more

Identifier: DOID:0111633
Synonyms: congenital sucrase-isomaltose malabsorption; congenital sucrose intolerance; congenital sucrose-isomaltase malabsorption; Congenital Sucrose-Isomaltose Malabsorption; CSID; disaccharide intolerance
Parent terms: is a autosomal recessive disease; is a physical disorder; is a carbohydrate metabolic disorder
